# ZNF416 (zinc finger protein 416)

Organism: Homo sapiens
Source: ChEA3 tissue library, urinary
Content: genes co-expressed with the factor in samples of this tissue

Co-expressed genes (300):
SMG8, MCMBP, ZBTB9, C10orf88, ZNF256, RRN3, TSR1, LRR1, EIF2S1, ZNF304, CENPQ, RAN, TARS1, ZNF749, PPIL1, HSPA14, BYSL, KPNA2, CDC123, VTA1, PALB2, DDIAS, WDCP, ABCE1, ZNF473,
GEMIN4, RAE1, ALKBH1, DDX20, RHOQP1, PIGW, NANP, BUB3, MAP6D1, CDC23, MAD2L1BP, PDCD2, CCNJ, EFTUD2, SNRNP40, CDC25C, CCT5, MRM2, TYW2, SAE1, CSE1L, XPO5, STRAP, FASTKD5, ELOVL4,
ZWILCH, CCDC86, USP39, CDCA2, TTK, AEN, KNSTRN, NDC1, CDCA4, XRCC6, YME1L1, PRMT5, CTD-3138B18.4, ELOA, MAD2L1, PGBD1, ORC1, MASTL, NOL11, CDK1, CCNA2, BTF3L4P2, CDC6, ZNF239, GNPNAT1,
CLP1, ERCC6L, GTPBP4, BUB1, TOB2P1, WDHD1, RRM1, ORC3, PPAT, NRAS, POLR1B, SLC5A6, DCLRE1A, C6orf120, NCAPH, ZW10, ZNF222, ADSL, KIF2C, MSH6, PCGF6, CDK5R1, OBI1, ACAT2, PA2G4,
CCT4, RFXAP, LRRC59, CNIH1, TAF5L, DCLRE1B, CCNF, BORA, NOLC1, MIS12, ABT1, FBXO5, DNAJC9, CTPS1, ILF2, NIP7, EIF3B, ZBTB39, DTL, SQLE, DUSP14, YTHDF2, KIF4A, NCAPG, CSNK2A1,
HASPIN, COIL, TOMM40, GLO1, MTHFD2, ZNF317, TMX1, NIFK, TAF5, ADO, ZKSCAN2, KDM1A, YRDC, NOP2, KIF20A, SCML2, ZSCAN16, SAAL1, DESI2, HDAC3, NOC2L, AAR2, CCT7, DAXX, RP11-73M18.2,
RCC1, CCNB1, PLK1, E2F6, PAICS, API5, BUB1B, NUP37, FARSB, PDCD2L, CCT3, NUFIP1, DDX28, ZSCAN32, SKA3, XPOT, TFAM, CKAP2, KTI12, TRIM37, NCAPG2, RAD51AP1, MCM3, WDR77, DSCC1,
ZNF530, NSUN2, DCUN1D5, CCT6A, COPS3, FIGNL1, AURKA, RACGAP1, ZNF30, MARS1, VRK1, C4orf46, UTP18, MRTO4, RIOK2, NUDT11, USP10, SUPT16H, CCNB2, KPNB1, MTNAP1, NUP93, TRMT5, HNRNPC, DHX40P1,
SLC16A1, FEN1, ASNSD1, RRP7A, ULBP3, ADNP2, RBM12, NUP50, SF3A3, ZBED4, RCC2, MRGBP, LL22NC03-80A10.6, MTHFD1L, BRIX1, OIP5, FOXO3B, NUP205, XRCC5, EID2, RNF8, KIF11, GTF3C4, SLBP, CDCA5,
C5orf34, HROB, GEMIN5, RFC3, DDX21, CCT8, TRIP13, BRMS1L, TBL2, PREP, CENPU, UBA2, MCM6, TTC4, PSMD12, KDM4D, ASB7, TIMCC, MTFR2, CDCA8, GPN3, RPP40, ALKBH8, TWNK, IARS1,
RPF2, TBCC, HMMR, BIRC5, WDR46, AKIRIN1, DPH2, TCP1, DEPDC1, PPP1CC, RRP36, ABCF2, PLK4, TFDP1, C17orf58, ICMT, TDP1, RPAP3, CENPA, FANCE, HEATR6, LRRC40, RFC5, FZD9, OLA1,
CCNE1, PRIM1, NME1, GINS1, TUBA1B, UBR7, LSM12, CIAPIN1, HDAC2, SUV39H1, TPX2, EIF2S2, EIF5A, KARS1, STIL, IGF2BP1, SRRD, XTBD1, POLR1E, WBP11, RP11-423H2.1, DENR, MRPL3, PUDP, UNG
